Pathway: NGF
Species: Mus musculus
Database: Institute of Bioinformatics, Enrichment Map gene sets
Note: members projected from human orthologs

Genes (9):
- Dnaja3 (DnaJ heat shock protein family (Hsp40) member A3)
- Sp1 (trans-acting transcription factor 1)
- Frs2 (fibroblast growth factor receptor substrate 2)
- Mapk3 (mitogen-activated protein kinase 3)
- Mapk1 (mitogen-activated protein kinase 1)
- Elk1 (ETS transcription factor ELK1)
- Prkci (protein kinase C, iota)
- Creb1 (cAMP responsive element binding protein 1)
- Map2k1 (mitogen-activated protein kinase kinase 1)
